Organism: Mus musculus
Source: PathWhiz, Enrichment Map gene sets
Note: members projected from human orthologs

Genes (8):
Plcb1, Nfkb1, Itpr1, Hrh1, Gnb1, Gnaq, Gng2, Prkcb

Pathway: Ketotifen H1-Antihistamine Action
Identifier: PW060812
